# PMC11827851-jci-135-178558-s240.pdf-19-XBP1_XBP1

Organism: Homo sapiens
Source: Harmonizome dataset Rummagene Transcription Factor Associations 2026
Set type: transcription factor
Association: gene-transcription factor associations from automated text-mining of biomedical literature
Measurement: association by text-mining

Genes (38):
- ANXA1 (annexin A1)
- BTG1 (BTG anti-proliferation factor 1)
- CAPG (capping actin protein, gelsolin like)
- CD3D (CD3 delta subunit of T-cell receptor complex)
- CD3G (CD3 gamma subunit of T-cell receptor complex)
- CD44 (CD44 molecule (IN blood group))
- CD52 (CD52 molecule)
- CD55 (CD55 molecule (Cromer blood group))
- CDCP1 (CUB domain containing protein 1)
- CSF1 (colony stimulating factor 1)
- DOCK10 (dedicator of cytokinesis 10)
- DPP4 (dipeptidyl peptidase 4)
- DUSP6 (dual specificity phosphatase 6)
- EOMES (eomesodermin)
- FCER1G (Fc epsilon receptor Ig)
- FKBP11 (FKBP prolyl isomerase 11)
- GAB3 (GRB2 associated binding protein 3)
- HIF1A (hypoxia inducible factor 1 subunit alpha)
- IL18R1 (interleukin 18 receptor 1)
- ITGA1 (integrin subunit alpha 1)
- ITM2B (integral membrane protein 2B)
- KLF13 (KLF transcription factor 13)
- LAG3 (lymphocyte activating 3)
- MAL (mal, T cell differentiation protein (MAL blood group))
- MT1F (metallothionein 1F)
- NCR3 (natural cytotoxicity triggering receptor 3)
- NELL2 (neural EGFL like 2)
- PIK3CD (phosphatidylinositol-4,5-bisphosphate 3-kinase catalytic subunit delta)
- PTPRC (protein tyrosine phosphatase receptor type C)
- RCBTB2 (RCC1 and BTB domain containing protein 2)
- RGS10 (regulator of G protein signaling 10)
- RIN3 (Ras and Rab interactor 3)
- RPS19 (ribosomal protein S19)
- SLFN5 (schlafen family member 5)
- SPINT2 (serine peptidase inhibitor, Kunitz type 2)
- SYNRG (synergin gamma)
- THEMIS (thymocyte selection associated)
- TXNIP (thioredoxin interacting protein)

Study: PMC11827851
